AFAP1L2
Homo sapiens, Harmonizome dataset Pathway Commons Protein-Protein Interactions

actin filament associated protein 1-like 2.  (NCBI Entrez Gene Database, 84632)

Link: http://www.ncbi.nlm.nih.gov/gene/84632
Set type: interacting protein
Association: protein-protein associations from low-throughput or high-throughput protein-protein interaction data
Measurement: association by data aggregation

Genes (10):
ACD APP ATXN1L POT1 RASA1 RET SRC TERF1 TERF2 TINF2
